Set: PDGF
Species: Homo sapiens
Database: Enrichr library Pfam Domains 2019
Set type: genes whose proteins contain a domain or belong to a family
Resource: https://pfam.xfam.org/

Genes (9):
PDGFB PDGFC VEGFD PDGFD VEGFC VEGFB PGF VEGFA PDGFA
